Organism: Sus scrofa
Source: Gene Ontology annotations
Aspect: molecular function
Further genes annotated only to more specific terms: 964
Evidence codes: IBA biological aspect of ancestor; IEA electronic annotation

Genes annotated directly (1):
- INCENP (inner centromere protein): enables, IBA; IEA

Genes annotated directly: enables, IEA (10):
PTN, APP, CAPRIN1, CDKN1A, BAG6, ITGB6, NEK7, SKP1, CFLAR, CA9

GO term: molecular function activator activity
A molecular function regulator that activates or increases the activity of its target via non-covalent binding that does not result in covalent modification to the target.
Identifier: GO:0140677
Parent terms: is a molecular function regulator activity
Child terms with annotated genes: ATPase activator activity (20); enzyme activator activity (484); signaling receptor activator activity (469); transcription regulator activator activity (8); transporter activator activity (19)
